Organism: Homo sapiens
Source: ChEA3 tissue library, all tissues
Content: genes co-expressed with the factor in samples of this tissue

Co-expressed genes (300):
CDH16, SLC17A3, ROBO3, NAT8, MCHR1, CACNG2, AQP2, COXFA4L2, UMOD, SLC12A1, SCRT1, KCNJ1, CMIP, CLCNKA, PLBD2, SLC34A1, RP11-404P21.9, TAC4, SLC22A12, SLC22A2, RP1-130L23.1, HOXB8, EGF, TCP10L, SLC6A13,
CYS1, GOLGA6L7, PKHD1, RP11-12A20.7, RP11-578F21.4, SLC17A1, RP11-404K5.2, FNDC5, UNCX, KCNJ16, GABRB2, RP11-566K19.5, PRR30, LELP1, TMCO5B, NPIPB4, GARIN5B, TMEM72, RP11-104H15.12, FAM187B, CYLC2, TMEM191C, ACTL7B, GOLGA6L22, UGT1A6,
C20orf141, TNP1, GOLGA6L2, SPATA3, H1-7, PCSK4, RP11-457D20.2, RNF151, SEMG1, PPP1R2C, OR2H1, SRRM5, CAPZA3, TBATA, ZDHHC19, CCDC54, TBC1D28, SPATA31F1, GOLGA6L10, OR7E156P, SPATA2P1, RP11-613H2.1, CFAP144P1, SLC6A10P, TSSK6,
C10orf62, GARIN3, PRM1, RP11-100G15.12, GOLGA6L5P, SEMG2, GARIN6, TEX44, SMCP, GOLGA6L6, TTLL8, C10orf120, TTLL6, BPIFA3, UBQLN3, DNAJB8, PRM3, C3orf22, AC130709.1, SPZ1, GOLGA6D, UBL4B, KIF2B, C20orf173, OACYLP,
TSPAN11, TMEM31, CYP4F8, DRICH1, RP11-360D2.1, CCDC185, TXNDC2, SPANXN5, GARIN1B, HMGB4, BOD1L2, FAM180B, PRM2, LMNTD2, RP11-244K5.6, ASIC1, TMEM191A, GTF2IP20, CRABP1, SPEM2, PRNT, GOLGA6B, CTB-134H23.2, RP11-1379J22.7, SPATA31E1,
RP11-727F15.14, SPATA31F2P, RP11-798K23.3, SPATA31D1, MAP6, ODF1, RP3-393P12.1, RP11-1023L17.2, TSKS, RNF148, HOMER2P2, SLC3A1, GOLGA2P6, CABS1, RNF133, GOLGA6L3P, NHLH1, SPACA4, ACSBG2, HLA-F, CLCNKB, TCP11, GTSF1L, RP11-526D8.7, NPIPB6,
ADAM6, FAM153A, IQCF4P, GOLGA8F, C10orf53, NKAIN1, SPPL2C, RP11-483E23.2, CCDC188, RP11-114H24.2, CIMAP1D, MROH5, SMKR1, PAX8, CCDC136, CBY2, HOMER2P1, ACTRT2, FSCB, OR7E101P, ERICH2, TBC1D3B, SPEM1, TPPP2, BASP1P1,
NPHS2, AC009336.19, FAM209A, RP11-974F13.5, PGK2, FIMP1, TBC1D3F, DUSP21, TRIM42, RTP5, PHF7, CTC-441N14.4, TPD52L3, PRSS37, HOXB9, SLC22A6, SPATA31C2, RP11-486O13.5, KLHL35, CTA-246H3.8, SPATA31D5P, NUP98, RP11-15B24.3, TBC1D26, TSSK2,
GARIN2, EVX2, FNDC8, SCRT2, GOLGA6C, KASH5, TMCO2, ELOA2, FAM9A, OR7E104P, PTGER3, TRIM17, NSUN4, OXCT2, MARCHF3, SEPTIN4, LRTM3, STPG3, ACTL7A, RP11-266L9.3, GOLGA6L17P, FAM78B, ABCC12, CALR3, BIRC7,
NEFHP1, TMPRSS4, OR11K1P, TBC1D3G, SOFU1, FAM153B, RNASEH1P2, MYH7B, H1-9P, SEC14L1, TMEM191B, HNF1B, NKAIN4, PHF21B, RP11-814E24.1, SPATA31A3, NUPR1, MROH7, SLC28A1, NRARP, RP11-384K6.6, DYRK1B, HLA-V, SPATA31A1, HSF4,
COL23A1, TBC1D29P, AC000095.12, NPIPB7, MACC1, LY6G6E, ACKR5, EVX1, DNAJB7, GOLGA2P9, ME3, SRRM3, RP11-98J23.1, VEGFA, SPANXN1, TBC1D3P2, FBXO17, TEX38, GARIN1A, GNAZ, CRISP2, AXDND1, VN1R2, CHRNA3, TRABD2B,
ASPDH, ETNK2, GAL3ST1, EGLN3, CCDC196, CABP7, SPATA31C1, FUNDC2P2, PATE1, SLC22A8, RP11-848G14.5, TNFRSF13C, UBE2U, C16orf78, RP11-823P9.3, TEKT5, GOLGA8K, HOXC4, CDK18, ALLC, CLPB, CCDC9, RP4-816N1.8, ZMYND15, LRRC37A3

Transcription factor: PAX2 (paired box 2)
